Organism: Danio rerio
Source: Alliance of Genome Resources curated wild-type expression
Aspect: zebrafish anatomy

Genes expressed here (12):
- ptprc (protein tyrosine phosphatase receptor type C): (Larval:Day 5, RNA in situ) PMID:32084358
- cldn11a (claudin 11a): (Larval:Day 5, RNA in situ) PMID:32084358
- wtip (WT1 interacting protein): (Larval:Day 4, RNA in situ) PMID:27484451
- wt1a (WT1 transcription factor a): (Larval:Day 5, RNA in situ) PMID:18206866; (Larval:Protruding-mouth, RNA in situ) PMID:18206866; 2 more
- tbx18 (T-box transcription factor 18): (Larval:Day 4, RNA in situ) PMID:27484451; (Larval:Day 5, RNA in situ) PMID:32084358
- tcf21 (transcription factor 21): (Adult, RNA in situ) PMID:41768586; (Larval:Day 5, RNA in situ) PMID:32084358; 2 more
- adma (adrenomedullin a): (Larval:Day 5, RNA in situ) PMID:32084358
- cxcr4b (C-X-C motif chemokine receptor 4b): (Larval:Day 5, RNA in situ) PMID:32084358
- jam2b (junctional adhesion molecule 2b): (Larval:Day 5, RNA in situ) PMID:32084358
- elnb (elastin b): (Larval:Day 5, RNA in situ) PMID:32084358
- cxcl12a (C-X-C motif chemokine ligand 12a): (Larval:Day 5, RNA in situ) PMID:32084358
- cxadr (CXADR cell adhesion molecule): (Adult, immunohistochemistry) PMID:18062954

Further genes annotated to more specific terms (5):
aldh1a2, hapln1a, mmp13a.1, mmp9, nrp1a

Structure: epicardium
External layer of the heart.
Identifier: ZFA:0005057
Parent terms: is a anatomical entity; is a portion of tissue; part of heart
Child terms with annotated genes: ventricular epicardium (7)
